regulation of vasculature development
Homo sapiens, Harmonizome dataset GO Biological Process Annotations 2025

Any process that modulates the frequency, rate or extent of vasculature development. (Gene Ontology, GO_1901342)

Link: http://amigo.geneontology.org/amigo/term/GO:1901342
Set type: biological process
Association: gene-biological process associations from curated gene annotations
Measurement: association by literature curation

Genes (36):
- ADGRA2 (adhesion G protein-coupled receptor A2)
- CCM2 (CCM2 scaffold protein)
- CXCR4 (C-X-C motif chemokine receptor 4)
- FGF13 (fibroblast growth factor 13)
- PDCD10 (programmed cell death 10)
- PDE3B (phosphodiesterase 3B)
- LEP (leptin)
- EGLN1 (egl-9 family hypoxia inducible factor 1)
- BMPER (BMP binding endothelial regulator)
- ETS1 (ETS proto-oncogene 1, transcription factor)
- CXCL12 (C-X-C motif chemokine ligand 12)
- KRIT1 (KRIT1 ankyrin repeat containing)
- HMOX1 (heme oxygenase 1)
- SFRP1 (secreted frizzled related protein 1)
- EMP2 (epithelial membrane protein 2)
- OR10J5 (olfactory receptor family 10 subfamily J member 5)
- VASH2 (vasohibin 2)
- ERBB2 (erb-b2 receptor tyrosine kinase 2)
- PIK3CG (phosphatidylinositol-4,5-bisphosphate 3-kinase catalytic subunit gamma)
- CXCL13 (C-X-C motif chemokine ligand 13)
- GPNMB (glycoprotein nmb)
- KRT1 (keratin 1)
- TGFB1 (transforming growth factor beta 1)
- VASH1 (vasohibin 1)
- EPHA2 (EPH receptor A2)
- PLXND1 (plexin D1)
- SP100 (SP100 nuclear body protein)
- IL6 (interleukin 6)
- RAPGEF3 (Rap guanine nucleotide exchange factor 3)
- TSPAN12 (tetraspanin 12)
- TGFBR1 (transforming growth factor beta receptor 1)
- CTNNB1 (catenin beta 1)
- RNASEH1 (ribonuclease H1)
- NF1 (neurofibromin 1)
- WARS1 (tryptophanyl-tRNA synthetase 1)
- HTATIP2 (HIV-1 Tat interactive protein 2)
